# negative regulation of notch signaling pathway

Organism: Homo sapiens
Source: Harmonizome dataset GO Biological Process Annotations
Set type: biological process
Association: gene-biological process associations from curated gene annotations
Measurement: association by literature curation

Any process that stops, prevents, or reduces the frequency, rate or extent of the Notch signaling pathway. (Gene Ontology, GO_0045746)

Genes (22):
BCL6, BEND6, BMP7, CHAC1, DLK1, DLK2, DLX1, DLX2, EGFL7, FBXW7, GATA2, GDPD5, HEY1, HEY2, HIF1AN, MAGEA1, NEURL1, NFKBIA, NRARP, NUMB, RITA1, SLC35C1

Link: http://amigo.geneontology.org/amigo/term/GO:0045746
